Cerebral Ventriculomegaly
Homo sapiens, Harmonizome dataset DisGeNET Gene-Phenotype Associations

Link: https://www.disgenet.org/browser/0/1/0/C1531647
Set type: phenotype
Association: gene-phenotype associations curated from genetic association studies
Measurement: genetic association by data aggregation from genome-wide association and other genetic association studies

Genes (395):
ACD, ACTA2, ADAR, ADGRG1, ADNP, ADORA1, AGPAT2, AHCY, AKT3, ALDH7A1, AMPD2, ANKLE2, ANKRD11, AP1S2, AP4B1, AP4E1, AP4M1, APC2, ARHGAP31, ARID1B, ARX, ASNS, ASPM, ASXL2, ATP1A1,
B3GLCT, BICD2, BLTP1, BMP2, BRCA1, BRCA2, BRIP1, BSCL2, BUB1B, C12orf57, CAV1, CAVIN1, CC2D2A, CCDC39, CCDC40, CCDC88A, CCDC88C, CCND2, CCNO, CDC42, CDK5RAP2, CDK6, CDKL5, CEP120, CEP135,
CEP152, CEP63, CFAP298, CFAP300, CHD3, CHD4, CHST14, CILK1, CIT, CLCN4, CLP1, CNNM2, COG6, COG8, COL18A1, COL3A1, COL4A2, COPB2, CPAP, CPLX1, CPT2, CRB2, CRPPA, CSF1R, CTBP1,
CTCF, CTDP1, CTNNB1, CUL4B, CYFIP2, DAG1, DCHS1, DDX3X, DEAF1, DHCR24, DHCR7, DHX30, DISC1, DKC1, DNAAF1, DNAAF11, DNAAF19, DNAAF2, DNAAF3, DNAAF4, DNAAF5, DNAAF6, DNAH1, DNAH11, DNAH5,
DNAI1, DNAI2, DNAJB13, DNAL1, DNMT3A, DRC1, DRC2, DRC4, EGF, EHMT1, EIF2S3, EMG1, EML1, EOMES, ERCC2, ERCC3, ERCC4, EXT1, FANCA, FANCB, FANCC, FANCD2, FANCE, FANCF, FANCG,
FANCI, FANCL, FANCM, FARS2, FAT4, FBN1, FBP1, FGFR1, FGFR2, FGFR3, FGFRL1, FIG4, FKRP, FKTN, FLI1, FLII, FOS, FOXG1, FOXRED1, GABBR2, GABRD, GAS2L2, GBA1, GFM2, GLB1,
GLUL, GMPPB, GNAO1, GPSM2, GRM1, GTF2E2, GTF2H5, HDAC8, HECW2, HEPACAM, HERC1, HERC2, HIBCH, HNRNPU, HRAS, HSD17B4, HTRA2, HTT, HYDIN, IFIH1, IFT122, IFT43, INTU, IQSEC2, ISCA1,
JAM3, KANK1, KATNB1, KCNAB2, KDM6A, KIAA0753, KIDINS220, KIF14, KIF1A, KIF7, KIFBP, KLHL15, KMT2A, KMT2D, KNL1, KRAS, L1CAM, LARGE1, LETM1, LMNB2, LONP1, LRRC56, MAD2L2, MAGEL2, MAST1,
MBTPS2, MCIDAS, MCPH1, MECP2, MED12, MED25, MEF2C, MFSD2A, MKRN3, MOCS1, MOCS2, MPDZ, MPLKIP, MRPS16, MT-ATP6, MT-CO1, MT-CO2, MT-CO3, MT-ND1, MT-ND4, MT-ND5, MT-ND6, MTHFS, MTOR, MYMK,
MYORG, NAA10, NADK2, NCAPD3, NDE1, NDN, NDUFA6, NDUFAF3, NDUFB8, NDUFS2, NEXMIF, NFIA, NFIX, NGLY1, NIPBL, NME8, NPAP1, NSD1, NSD2, NTNG1, OCLN, OCRL, ODAD1, ODAD2, ODAD3,
ODAD4, OFD1, OPHN1, OSGEP, OSTM1, OTUD6B, PAFAH1B1, PALB2, PARN, PAX6, PCNT, PDGFB, PDGFRB, PDHA1, PHACTR1, PHC1, PHGDH, PIGN, PIK3CA, PLAA, PLPBP, PNKP, POMGNT1, POMGNT2, POMT1,
POMT2, PPARG, PPP2CA, PPP2R1A, PPP2R5D, PRDM16, PRNP, PTCH1, PUS3, PYCR2, QARS1, RAB18, RAD21, RAD51, RAD51C, RAI1, RAP1A, RAP1B, RERE, RFWD3, RHOBTB2, RNASEH2A, RNASEH2B, RNASEH2C, RNF113A,
RNF125, RNF213, ROGDI, RPGR, RPS6KA3, RSPH1, RSPH3, RSPH4A, RSPH9, RTEL1, RTTN, SAMHD1, SASS6, SCO2, SETBP1, SETD2, SETD5, SH2B1, SHH, SHPK, SIN3A, SKI, SLC12A6, SLC13A5, SLC20A2,
SLC25A1, SLC25A19, SLC39A8, SLC6A9, SLC9A6, SLX4, SMC1A, SMC3, SMO, SNIP1, SNRPN, SON, SOX9, SPAG1, SPECC1L, SPG11, STIL, STK36, STRADA, STXBP1, SUCLA2, SUMF1, SURF1, TAF1, TAF13,
TAPT1, TBCD, TBCE, TBCK, TERT, TGDS, TINF2, TMCO1, TMEM107, TMTC3, TNNI3, TPRKB, TRAF7, TRAPPC12, TRAPPC14, TRAPPC6B, TREM2, TREX1, TRIM37, TRPS1, TSFM, TUBA1A, TYROBP, UBE2T, UBE3B,
USP18, VPS11, VPS13A, VPS37A, WARS2, WDR26, WDR45B, WDR62, XPR1, XRCC2, XRCC4, YWHAE, YY1, ZBTB11, ZEB2, ZMYND10, ZNF148, ZNF335, ZNHIT3, ZSWIM6
